ANDROSTERONE
Homo sapiens, Probes & Drugs

Targets (22):
- GABRD (gamma-aminobutyric acid type A receptor subunit delta): biochemical pActivity 6.12
- GABRA3 (gamma-aminobutyric acid type A receptor subunit alpha3): biochemical pActivity 6.12
- GABRA2 (gamma-aminobutyric acid type A receptor subunit alpha2): biochemical pActivity 6.12
- GABRG2 (gamma-aminobutyric acid type A receptor subunit gamma2): biochemical pActivity 6.12
- AR (androgen receptor): biochemical pActivity 4.39
- GPBAR1 (G protein-coupled bile acid receptor 1): cellular pActivity 5.21
- GABRA4 (gamma-aminobutyric acid type A receptor subunit alpha4): biochemical pActivity 6.12
- SHBG (sex hormone binding globulin): biochemical pActivity 7.15
- GABRG3 (gamma-aminobutyric acid type A receptor subunit gamma3): biochemical pActivity 6.12
- GABRA1 (gamma-aminobutyric acid type A receptor subunit alpha1): biochemical pActivity 6.12
- SERPINA6 (serpin family A member 6): biochemical pActivity 5.61
- GABRQ (gamma-aminobutyric acid type A receptor subunit theta): biochemical pActivity 6.12
- GABRE (gamma-aminobutyric acid type A receptor subunit epsilon): biochemical pActivity 6.12
- GABRB3 (gamma-aminobutyric acid type A receptor subunit beta3): biochemical pActivity 6.12
- GABRG1 (gamma-aminobutyric acid type A receptor subunit gamma1): biochemical pActivity 6.12
- GABRP (gamma-aminobutyric acid type A receptor subunit pi): biochemical pActivity 6.12
- GABRB1 (gamma-aminobutyric acid type A receptor subunit beta1): biochemical pActivity 6.12
- GABRB2 (gamma-aminobutyric acid type A receptor subunit beta2): biochemical pActivity 6.12
- SLCO1A1: cellular pActivity 4.97
- GABRA5 (gamma-aminobutyric acid type A receptor subunit alpha5): biochemical pActivity 6.12
- GABRA6 (gamma-aminobutyric acid type A receptor subunit alpha6): biochemical pActivity 6.12
- HSD17B3 (hydroxysteroid 17-beta dehydrogenase 3): biochemical pActivity 7.05
